# SMARCA2 (SWI/SNF related BAF chromatin remodeling complex subunit ATPase 2) (part 1 of 5)

Organism: Homo sapiens
Source: GTRD 20.06
Method: at least one ChIP-seq meta-cluster of the factor in the promoter, -1000 to +100 bp from the transcription start site

Bound genes (13597):
7SK, A1BG, A1BG-AS1, A2M-AS1, AAAS, AADACP1, AADAT, AAK1, AAMDC, AANAT, AAR2, AASDH, ABALON, ABAT, ABCA1, ABCA10, ABCA11P, ABCA15P, ABCA17P, ABCA3, ABCA5, ABCA6, ABCA7, ABCA8, ABCA9,
ABCB10, ABCB5, ABCB6, ABCB9, ABCC11, ABCC3, ABCC4, ABCC5, ABCD2, ABCD3, ABCD4, ABCE1, ABCF1, ABCF3, ABCG1, ABCG2, ABCG5, ABCG8, ABHD11, ABHD12, ABHD14A, ABHD14A-ACY1, ABHD14B, ABHD16A, ABHD17B,
ABHD17C, ABHD18, ABHD2, ABHD3, ABHD5, ABHD6, ABHD8, ABI1, ABI2, ABITRAM, ABL1, ABL2, ABLIM1, ABLIM3, ABR, ABTB1, ABTB3, AC000067.1, AC000403.1, AC001226.1, AC002310.2, AC002470.1, AC002480.2, AC003102.1, AC003982.1,
AC003988.1, AC003991.1, AC004053.1, AC004156.1, AC004241.4, AC004528.1, AC004528.2, AC004691.1, AC004702.1, AC004771.3, AC004771.4, AC004803.1, AC004825.2, AC004839.2, AC004854.2, AC004895.1, AC004908.2, AC004917.1, AC005014.2, AC005224.1, AC005229.4, AC005256.1, AC005288.1, AC005329.2, AC005332.1,
AC005332.4, AC005342.1, AC005586.2, AC005614.1, AC005632.3, AC005696.1, AC005736.2, AC005779.2, AC005785.1, AC005786.2, AC005789.1, AC005837.4, AC005845.1, AC005912.2, AC005972.1, AC005972.3, AC006157.1, AC006159.2, AC006449.2, AC006449.6, AC006483.2, AC006511.4, AC006547.2, AC006566.1, AC007029.1,
AC007250.1, AC007292.2, AC007405.3, AC007493.2, AC007601.2, AC007663.3, AC007686.3, AC007834.1, AC007881.3, AC007996.1, AC008060.2, AC008080.3, AC008083.3, AC008115.1, AC008115.3, AC008406.3, AC008440.3, AC008507.2, AC008522.1, AC008569.1, AC008572.1, AC008608.2, AC008622.2, AC008662.1, AC008676.1,
AC008686.1, AC008734.2, AC008735.1, AC008735.2, AC008763.1, AC008764.6, AC008875.1, AC008897.2, AC008914.1, AC009065.1, AC009093.4, AC009126.1, AC009133.2, AC009133.4, AC009163.4, AC009163.7, AC009269.3, AC009271.1, AC009309.1, AC009318.2, AC009336.1, AC009403.2, AC009478.1, AC009486.1, AC009522.1,
AC009560.1, AC009570.1, AC009630.2, AC009720.1, AC009806.1, AC009812.1, AC009812.3, AC009961.1, AC010105.1, AC010198.1, AC010201.1, AC010271.2, AC010273.2, AC010280.1, AC010319.3, AC010327.5, AC010335.1, AC010504.1, AC010632.1, AC010654.1, AC010729.2, AC010735.2, AC010761.2, AC010913.1, AC010976.1,
AC010997.2, AC010997.3, AC010997.5, AC011379.1, AC011445.2, AC011466.1, AC011474.2, AC011491.3, AC011498.1, AC011601.1, AC011731.1, AC011773.1, AC011815.1, AC012150.1, AC012150.2, AC012313.9, AC012358.3, AC012363.1, AC012368.1, AC012462.2, AC012506.2, AC012615.4, AC012676.3, AC013391.2, AC013394.1,
AC013451.2, AC013480.1, AC013509.1, AC013565.3, AC013731.1, AC013762.1, AC015726.2, AC015795.1, AC015802.4, AC015813.4, AC015849.2, AC015911.2, AC015911.5, AC015912.3, AC015917.2, AC016027.1, AC016257.1, AC016405.2, AC016586.1, AC016738.1, AC016773.1, AC016831.1, AC016876.3, AC017015.2, AC018442.2,
AC018553.2, AC018607.1, AC018761.3, AC018926.2, AC019131.1, AC019197.1, AC019254.2, AC020659.2, AC020765.2, AC020905.1, AC020910.5, AC020922.4, AC020931.1, AC020978.4, AC021016.3, AC021188.1, AC021237.1, AC021242.3, AC021594.2, AC021785.1, AC021979.2, AC022098.2, AC022098.4, AC022144.1, AC022146.2,
AC022182.1, AC022201.2, AC022364.1, AC022509.3, AC022509.4, AC022613.2, AC022778.1, AC022784.6, AC022916.1, AC023034.2, AC024028.1, AC024132.2, AC024267.6, AC024575.1, AC024909.1, AC025031.4, AC025262.1, AC025287.2, AC025370.1, AC025442.1, AC025465.1, AC025580.3, AC025766.1, AC026191.1, AC026316.2,
AC026401.2, AC026471.1, AC026474.1, AC026691.1, AC026726.1, AC026803.2, AC027031.2, AC027307.1, AC027335.1, AC027644.3, AC027801.3, AC034102.3, AC034195.1, AC037486.1, AC040170.1, AC040904.1, AC044849.1, AC048341.2, AC051649.1, AC055811.3, AC062015.1, AC064801.1, AC064807.3, AC064836.3, AC067747.1,
AC067750.1, AC067930.1, AC067960.1, AC068025.1, AC068196.1, AC068389.3, AC068473.5, AC068580.1, AC068675.1, AC068724.1, AC068790.6, AC068792.1, AC068831.6, AC068944.1, AC068987.2, AC069120.1, AC069185.1, AC069209.1, AC069213.1, AC069234.1, AC072062.1, AC073046.1, AC073050.1, AC073263.2, AC073283.2,
AC073389.1, AC073651.1, AC073842.2, AC073957.1, AC074011.1, AC074031.1, AC074044.1, AC074050.2, AC074194.1, AC074212.1, AC074286.1, AC078842.1, AC078846.1, AC078850.2, AC078909.1, AC078922.1, AC078929.1, AC079174.1, AC079305.1, AC079305.3, AC079313.2, AC079447.1, AC079598.1, AC079790.1, AC079793.1,
AC079834.2, AC080013.5, AC080038.2, AC080078.1, AC080188.1, AC083806.3, AC083843.2, AC083880.1, AC084018.1, AC084018.2, AC084082.1, AC084125.1, AC084125.4, AC084211.1, AC084346.1, AC084398.2, AC084809.1, AC084876.1, AC087164.1, AC087190.2, AC087235.2, AC087239.1, AC087276.2, AC087289.2, AC087289.5,
AC087388.1, AC087430.1, AC087620.1, AC087623.1, AC087623.2, AC087623.3, AC087752.3, AC090116.1, AC090227.3, AC090360.1, AC090409.1, AC090505.2, AC090539.1, AC090559.2, AC090617.1, AC090912.1, AC091096.1, AC091212.1, AC091271.1, AC091588.2, AC091820.2, AC091962.1, AC091965.1, AC091979.1, AC092117.1,
AC092119.3, AC092143.2, AC092155.1, AC092171.4, AC092295.1, AC092422.1, AC092468.1, AC092675.1, AC092687.2, AC092720.1, AC092807.2, AC092807.3, AC092839.2, AC092944.1, AC093503.1, AC093512.1, AC093620.1, AC093627.1, AC093702.1, AC093734.1, AC093843.1, AC093904.1, AC096536.2, AC096649.1, AC096736.1,
AC096745.2, AC096920.1, AC096992.2, AC097358.2, AC097372.1, AC097639.1, AC098850.2, AC098934.4, AC099066.1, AC099314.1, AC099343.2, AC099541.1, AC099554.1, AC099684.3, AC100778.2, AC100778.3, AC100791.3, AC100835.1, AC100871.2, AC103409.1, AC103591.3, AC103724.3, AC103740.2, AC103952.1, AC104123.1,
AC104187.1, AC104461.1, AC104521.1, AC104564.4, AC104623.1, AC104662.2, AC104695.4, AC104777.1, AC104831.1, AC105020.6, AC105137.2, AC105219.2, AC105384.1, AC105390.1, AC106028.2, AC106028.4, AC106789.1, AC106820.4, AC106874.1, AC107294.1, AC107909.2, AC108134.2, AC108136.1, AC108449.2, AC108751.4,
AC109322.1, AC109347.2, AC110285.6, AC110597.1, AC110769.1, AC110769.2, AC111170.1, AC112220.2, AC112236.2, AC112491.1, AC112721.2, AC112907.3, AC113146.1, AC113398.2, AC113418.1, AC114489.1, AC114776.1, AC114814.1, AC114956.1, AC114956.3, AC115622.1, AC116021.1, AC116036.2, AC116312.1, AC117383.1,
AC117386.2, AC117394.2, AC118553.1, AC118755.1, AC118755.2, AC120024.1, AC121338.1, AC121761.2, AC122136.1, AC123595.2, AC124067.1, AC124067.2, AC124067.4, AC124276.1, AC125603.4, AC125613.1, AC126696.1, AC126763.1, AC127002.2, AC127024.3, AC127522.1, AC128709.1, AC130343.2, AC132872.1, AC132872.2,
AC133106.1, AC133550.3, AC134043.2, AC134349.1, AC134682.1, AC134772.1, AC135048.3, AC135050.4, AC135050.5, AC135178.4, AC135279.4, AC135371.1, AC137630.3, AC137936.1, AC138028.6, AC138207.4, AC138512.1, AC139149.1, AC139530.1, AC142472.1, AC144450.1, AC145207.7, AC145285.3, AC145285.6, AC145423.3,
AC211433.2, AC211476.2, AC233992.3, AC242426.2, AC242426.3, AC242988.1, AC243547.2, AC243585.1, AC243585.2, AC243960.3, AC245014.1, AC245052.1, AC245140.2, AC246785.3, AC254633.1, ACAA1, ACAA2, ACAD10, ACAD11, ACAD8, ACAD9, ACADL, ACADM, ACADS, ACADSB,
ACADVL, ACAP1, ACAP2, ACAP3, ACAT1, ACAT2, ACBD3, ACBD4, ACBD5, ACD, ACE, ACER2, ACHE, ACIN1, ACKR2, ACLY, ACMSD, ACO1, ACOT1, ACOT11, ACOT12, ACOT13, ACOT2, ACOT7, ACOT8,
ACOX1, ACOX2, ACOX3, ACP1, ACP2, ACP3, ACP4, ACP6, ACSF2, ACSF3, ACSL1, ACSL3, ACSL6, ACSS2, ACSS3, ACTA1, ACTA2, ACTA2-AS1, ACTB, ACTG1, ACTG1P25, ACTN1, ACTN1-DT, ACTN3, ACTN4,
ACTR1B, ACTR2, ACTR3, ACTR3C, ACTR6, ACVR1, ACVR1C, ACVR2A, ACVR2B-AS1, ACY1, ACYP1, ACYP2, ADA, ADA2, ADAM10, ADAM11, ADAM12, ADAM15, ADAM17, ADAM29, ADAM9, ADAMTS1, ADAMTS10, ADAMTS12, ADAMTS14,
ADAMTS3, ADAMTS4, ADAMTS6, ADAMTS7, ADAMTS9, ADAMTSL1, ADAMTSL4, ADAMTSL5, ADAP1, ADAP2, ADAR, ADARB1, ADAT2, ADAT3, ADCK1, ADCK5, ADCY6, ADCY6-DT, ADCY9, ADCYAP1R1, ADD1, ADD3, ADD3-AS1, ADGB, ADGB-DT,
ADGRA2, ADGRB2, ADGRB3, ADGRF3, ADGRF4, ADGRG1, ADGRG6, ADGRL1-AS1, ADGRL2, ADH1C, ADHFE1, ADI1, ADIPOR1, ADIPOR2, ADISSP, ADK, ADNP, ADNP-AS1, ADORA1, ADORA2A, ADPGK, ADPRHL1, ADPRM, ADRA1A, ADRA1D,
ADRA2B, ADRB1, ADRM1, ADSL, ADSS1, ADTRP, AEBP2, AEN, AF038458.2, AF106564.1, AF111167.1, AF124730.1, AF129075.2, AF129408.1, AF181450.1, AF212831.1, AF213884.3, AFAP1, AFAP1L1, AFDN, AFF1, AFF3, AFF4, AFF4-DT, AFG1L,
AFG2A, AFG3L1P, AFP, AFTPH, AGA, AGAP1, AGAP3, AGBL2, AGBL3, AGBL5, AGBL5-AS1, AGK, AGK-DT, AGL, AGO2, AGO3, AGPAT2, AGPAT3, AGPAT5, AGPS, AGPS-DT, AGR2, AGRN, AGT, AGTPBP1,
AHCTF1, AHCY, AHCYL1, AHCYL2, AHI1, AHI1-DT, AHNAK, AHNAK2, AHR, AHSA1, AHSA2P, AIDA, AIFM2, AIG1, AIMP1, AIMP2, AJ006995.1, AJM1, AJUBA, AK1, AK2, AK3, AK4, AK5, AK6,
AK7, AK9, AKAIN1, AKAP10, AKAP12, AKAP13, AKAP17A, AKAP19, AKAP2, AKAP3, AKAP5, AKAP6, AKAP7, AKAP8, AKAP8L, AKAP9, AKIP1, AKIRIN1, AKIRIN2, AKNAD1, AKR1D1, AKR7A2, AKT1, AKT1S1, AKT2,
AKT3, AKTIP, AL008635.1, AL020994.1, AL020996.1, AL020997.2, AL021408.1, AL021707.3, AL021707.5, AL021878.2, AL022313.2, AL022315.1, AL023803.3, AL023806.1, AL023881.1, AL031665.2, AL031666.3, AL031668.1, AL031710.2, AL031772.1, AL031848.2, AL033384.1, AL033504.1, AL033528.2, AL034374.1,
AL034376.2, AL034428.1, AL034548.1, AL049597.2, AL049775.2, AL049775.3, AL049780.2, AL049794.2, AL049796.1, AL049874.3, AL050403.2, AL080276.2, AL096869.3, AL109614.1, AL109930.1, AL109976.1, AL110504.1, AL117335.1, AL117378.2, AL117379.1, AL118522.1, AL118558.3, AL121578.3, AL121759.1, AL121761.1,
AL121906.1, AL132711.1, AL133268.2, AL133268.3, AL133346.1, AL133410.2, AL135787.1, AL135905.1, AL136115.1, AL136131.3, AL136172.1, AL136295.2, AL136301.1, AL136309.4, AL137009.1, AL137027.1, AL137060.3, AL137071.1, AL137141.1, AL137796.1, AL137856.1, AL138760.1, AL138762.1, AL138767.1, AL138767.2,
AL138831.1, AL138831.2, AL138885.2, AL138966.2, AL139035.1, AL139099.4, AL139124.1, AL139130.1, AL139246.5, AL139286.2, AL139383.1, AL139384.2, AL139407.1, AL139412.1, AL139420.2, AL139424.1, AL157392.3, AL157392.5, AL157413.1, AL157762.1, AL157813.1, AL158152.2, AL158211.3, AL158835.2, AL159972.1,
AL160004.1, AL160291.1, AL160313.1, AL160411.1, AL161421.1, AL161668.1, AL161668.4, AL161729.1, AL161756.1, AL161772.1, AL161937.1, AL161938.1, AL162231.2, AL162258.2, AL162311.3, AL162400.1, AL162591.2, AL162726.1, AL352979.2, AL353651.1, AL353708.1, AL353708.3, AL353771.1, AL353801.3, AL353803.4,
AL354811.1, AL354836.1, AL354892.1, AL354919.2, AL355001.2, AL355075.4, AL355297.2, AL355310.1, AL355490.2, AL355596.1, AL355803.1, AL356310.1, AL356441.1, AL356488.2, AL356652.1, AL357033.3, AL357054.4, AL357314.1, AL357500.1, AL358472.4, AL358473.1, AL358933.1, AL359182.1, AL359397.1, AL359636.1,
AL359706.1, AL359710.1, AL359711.2, AL359878.1, AL359880.1, AL359979.1, AL360268.1, AL365295.1, AL365436.2, AL390961.1, AL391069.3, AL391262.1, AL391336.1, AL391704.2, AL392046.1, AL392172.1, AL442128.2, AL445074.1, AL445237.1, AL445685.1, AL449423.1, AL450992.1, AL512306.3, AL512604.3, AL512625.2,
AL513211.1, AL513320.1, AL583722.1, AL583810.3, AL583852.1, AL590787.1, AL590822.1, AL591503.1, AL592071.1, AL592146.1, AL592166.1, AL592430.1, AL592431.2, AL592494.2, AL596087.3, AL596094.1, AL603840.1, AL627171.1, AL645608.1, AL645608.7, AL645608.8, AL645941.1, AL645941.3, AL662791.1, AL662844.4,
AL663074.1, AL669970.2, AL691403.2, AL713965.1, AL731577.2, AL732314.6, AL807752.3, ALAD, ALAS1, ALCAM, ALDH1A1, ALDH1A2, ALDH1B1, ALDH1L1-AS2, ALDH2, ALDH3A2, ALDH3B1, ALDH4A1, ALDH6A1, ALDH7A1, ALDH9A1, ALDOA, ALG1, ALG10B, ALG11,
ALG13, ALG2, ALG3, ALG5, ALG6, ALG8, ALG9, ALK, ALKAL2, ALKBH3, ALKBH4, ALKBH5, ALKBH7, ALKBH8, ALLC, ALMS1, ALOXE3, ALPK1, ALPK2, ALPP, ALS2, ALX4, ALYREF, AMACR, AMBP,
AMBRA1, AMD1, AMDHD1, AMDHD2, AMFR, AMH, AMN, AMN1, AMN1-AS1, AMOTL2, AMPD1, AMPD2, AMPD3, AMPH, AMZ2, AMZ2P1, ANAPC1, ANAPC10, ANAPC11, ANAPC13, ANAPC15, ANAPC16, ANAPC2, ANAPC4, ANAPC5,
ANG, ANGEL1, ANGPT1, ANGPTL1, ANGPTL2, ANGPTL4, ANGPTL8, ANK1, ANK2, ANK3, ANKDD1B, ANKEF1, ANKFY1, ANKHD1, ANKHD1-DT, ANKHD1-EIF4EBP3, ANKIB1, ANKLE2, ANKMY1, ANKMY2, ANKRD10, ANKRD11, ANKRD11-AS2, ANKRD12, ANKRD13A,
ANKRD13B, ANKRD13C, ANKRD13C-DT, ANKRD13D, ANKRD16, ANKRD17, ANKRD17-DT, ANKRD19P, ANKRD22, ANKRD23, ANKRD26, ANKRD27, ANKRD28, ANKRD31, ANKRD34B, ANKRD34C-AS1, ANKRD35, ANKRD36, ANKRD36B, ANKRD37, ANKRD39, ANKRD40, ANKRD44, ANKRD46, ANKRD50,
ANKRD52, ANKRD54, ANKRD55-AS1, ANKRD6, ANKRD9, ANKS1A, ANKS3, ANKS6, ANKUB1, ANKZF1, ANLN, ANO10, ANO3, ANO4, ANO7, ANO8, ANP32A, ANP32AP1, ANP32B, ANP32E, ANPEP, ANTKMT, ANTXR1, ANTXR2, ANXA1,
ANXA11, ANXA13, ANXA2, ANXA2R-AS1, ANXA3, ANXA4, ANXA6, ANXA7, AOC3, AOPEP, AOX1, AOX2P, AP000317.1, AP000347.2, AP000355.1, AP000640.1, AP000769.2, AP000864.1, AP000892.1, AP000894.4, AP000911.1, AP000915.2, AP000919.4, AP000936.1, AP001062.1,
AP001062.2, AP001062.3, AP001107.2, AP001107.5, AP001160.3, AP001172.2, AP001178.1, AP001267.4, AP001269.4, AP001363.2, AP001412.1, AP001432.1, AP001437.1, AP001496.2, AP001596.1, AP001599.1, AP001970.1, AP002008.1, AP002433.1, AP002478.2, AP002770.1, AP003049.2, AP003064.2, AP003068.1, AP003419.2,
AP003419.3, AP003467.1, AP003555.1, AP003680.1, AP004609.1, AP004609.3, AP005120.1, AP005131.2, AP005137.2, AP005264.1, AP005329.3, AP005432.1, AP006219.1, AP006287.2, AP006295.1, AP006621.1, AP006621.4, AP1AR, AP1B1, AP1G1, AP1G2, AP1M1, AP1S2, AP1S3, AP2A1,
AP2A2, AP2B1, AP2M1, AP2S1, AP3B1, AP3B2, AP3D1, AP3M1, AP3M2, AP3S1, AP3S2, AP4B1, AP4E1, AP4M1, AP4S1, AP5S1, AP5Z1, APAF1, APBA2, APBA3, APBB1, APBB2, APBB3, APC, APC2,
APELA, APEX1, APH1A, APH1B, API5, APIP, APLF, APLP2, APMAP, APOA1, APOB, APOC1, APOC2, APOC3, APOH, APOL3, APOLD1, APOM, APOO, APP, APP-DT, APPL2, APRT, APTR, APTX,
AQP1, AQP3, AQR, ARAP1, ARB2A, ARCN1, AREL1, ARF1, ARF3, ARF4, ARF5, ARFGAP1, ARFGAP2, ARFGEF1, ARFGEF1-DT, ARFGEF2, ARFIP1, ARFRP1, ARG2, ARHGAP1, ARHGAP10, ARHGAP12, ARHGAP17, ARHGAP20, ARHGAP21,
ARHGAP24, ARHGAP25, ARHGAP26, ARHGAP27, ARHGAP28, ARHGAP29-AS1, ARHGAP32, ARHGAP33, ARHGAP35, ARHGAP4, ARHGAP42, ARHGAP42-AS1, ARHGAP44, ARHGAP45, ARHGAP5, ARHGAP6, ARHGDIA, ARHGDIB, ARHGEF1, ARHGEF10, ARHGEF10L, ARHGEF11, ARHGEF12, ARHGEF16, ARHGEF17,
ARHGEF17-AS1, ARHGEF2, ARHGEF2-AS1, ARHGEF2-AS2, ARHGEF25, ARHGEF26, ARHGEF26-AS1, ARHGEF28, ARHGEF3, ARHGEF37, ARHGEF38, ARHGEF39, ARHGEF40, ARHGEF6, ARHGEF7, ARHGEF7-AS2, ARID1A, ARID1B, ARID2, ARID3A, ARID4A, ARID4B, ARID5B, ARIH1, ARIH2,
ARIH2OS, ARK2N, ARL10, ARL13B, ARL14EP, ARL14EPL, ARL15, ARL16, ARL2, ARL2-SNX15, ARL3, ARL4A, ARL5A, ARL5B, ARL5C, ARL6IP1, ARL6IP4, ARL6IP5, ARL6IP6, ARL8A, ARL8B, ARMC1, ARMC2, ARMC3, ARMC5,
ARMC6, ARMC7, ARMC8, ARMC9, ARMH3, ARMH4, ARNT, ARNT2, ARNT2-DT, ARPC1B, ARPC2, ARPC3, ARPC4, ARPC4-TTLL3, ARPC5, ARPC5L, ARPIN, ARPIN-AP3S2, ARPP19, ARPP21, ARRB2, ARRDC1, ARRDC2, ARRDC3, ARSA,
ARSD, ARSG, ART3, ARTN, AS3MT, ASAH1, ASAH2B, ASAP1, ASAP2, ASB1, ASB14, ASB16-AS1, ASB2, ASB5, ASB6, ASB7, ASCC1, ASCC2, ASF1A, ASF1B, ASGR1, ASGR2, ASH1L, ASH2L, ASL,
ASPH, ASPHD1, ASPHD2, ASPN, ASPSCR1, ASS1, ASTE1, ASTN2, ASXL1, ASXL2, ATAD2, ATAD2B, ATAD3A, ATAD3B, ATAT1, ATE1, ATF1, ATF2, ATF3, ATF4, ATF5, ATF6, ATF6-DT, ATF7, ATF7-NPFF,
ATF7IP, ATF7IP2, ATG10, ATG12, ATG13, ATG14, ATG16L1, ATG16L2, ATG2A, ATG3, ATG4A, ATG4B, ATG4C, ATG5, ATG7, ATG9A, ATIC, ATL1, ATL2, ATM, ATMIN, ATN1, ATOH8, ATOSA, ATOSB,
ATOX1, ATP10A, ATP11A, ATP13A3, ATP13A4, ATP1A1, ATP1A1-AS1, ATP1B1, ATP1B2, ATP1B3, ATP23, ATP2A2, ATP2B1, ATP2B1-AS1, ATP2B4, ATP2C1, ATP4A, ATP5F1A, ATP5F1B, ATP5F1C, ATP5F1D, ATP5F1E, ATP5MC1, ATP5MC2, ATP5MC3,
ATP5ME, ATP5MF, ATP5MF-PTCD1, ATP5MJ, ATP5MK, ATP5PB, ATP5PF, ATP6AP2, ATP6V0A1, ATP6V0A2, ATP6V0B, ATP6V0C, ATP6V0D1, ATP6V0D1-DT, ATP6V0D2, ATP6V0E1, ATP6V0E1P1, ATP6V0E2, ATP6V0E2-AS1, ATP6V1A, ATP6V1B2, ATP6V1D, ATP6V1E2, ATP6V1G2, ATP6V1G2-DDX39B,
ATP6V1H, ATP7B, ATP8B3, ATP8B4, ATP9A, ATP9B, ATPAF1, ATPAF2, ATPSCKMT, ATR, ATRAID, ATRN, ATXN1, ATXN10, ATXN1L, ATXN2, ATXN2L, ATXN3, ATXN7, ATXN7L1, ATXN7L2, ATXN7L3, AUH, AUNIP, AUP1,
AURKA, AURKAIP1, AURKB, AUTS2, AVPI1, AXDND1, AXIN1, AXIN2, AXL, AZI2, AZIN1, B2M, B3GALNT1, B3GALNT2, B3GALT2, B3GALT9, B3GAT3, B3GLCT, B3GNT4, B4GALNT1, B4GALNT2, B4GALNT4, B4GALT1, B4GALT1-AS1, B4GALT2,
B4GALT3, B4GALT4, B4GALT7, B4GAT1, B4GAT1-DT, B9D1, BAALC, BABAM2, BACE1, BACH2, BAD, BAG2, BAG3, BAG4, BAG5, BAG6, BAHCC1, BAHD1, BAIAP2, BAIAP2L1, BAMBI, BANF1, BANK1, BANP, BAP1,
BARD1, BARHL1, BARX1, BATF3, BAX, BAZ1A, BAZ2A, BAZ2B, BAZ2B-AS1, BBC3, BBIP1, BBOF1, BBOX1, BBOX1-AS1, BBS2, BBS7-DT, BBS9, BBX, BCAM, BCAN-AS2, BCAP29, BCAR1, BCAR3, BCAS3, BCAS4,
BCAT1, BCAT2, BCCIP, BCDIN3D-AS1, BCHE, BCKDHB, BCKDK, BCL2, BCL2A1, BCL2L1, BCL2L11, BCL2L13, BCL2L2, BCL2L2-PABPN1, BCL3, BCL6, BCL7A, BCL7B, BCL7C, BCL9L, BCO1, BCS1L, BDH1, BDKRB1, BDKRB2,
BDNF, BDNF-AS, BEAN1, BECN1, BEGAIN, BEND3, BEST3, BET1, BET1L, BFAR, BFSP1, BHLHA15, BHLHE40, BHLHE40-AS1, BHMT2, BICC1, BICD1, BICD2, BICRA, BICRA-AS2, BID, BIK, BIN1, BIN3, BIRC5,
BIRC6, BIVM, BKGD, BLACAT1, BLCAP, BLMH, BLNK, BLOC1S1, BLOC1S2, BLOC1S3, BLOC1S4, BLOC1S5, BLOC1S5-TXNDC5, BLOC1S6, BLTP1, BLTP2, BLTP3B, BLTP3B-DT, BLVRA, BMERB1, BMF, BMI1, BMP1, BMP2K, BMP4,
BMP6, BMP7, BMP8B, BMPR1A, BMPR1AP1, BMPR1B, BMPR2, BMS1, BMS1P4, BMS1P4-AGAP5, BNC1, BNC2, BNIP1, BNIP2, BNIP3, BNIP3L, BOC, BOD1, BOD1L1, BOLA1, BOLA3, BOLA3-DT, BOLL, BOP1, BORA,
BORCS5, BORCS8, BPHL, BPI, BPTF, BRAF, BRAP, BRAT1, BRCA1, BRCA2, BRD1, BRD10, BRD2, BRD3OS, BRD9, BRF2, BRI3, BRINP2, BRIP1, BRIX1, BRMS1L, BROX, BRPF1, BRPF3, BRSK2,
BRWD1, BSCL2, BSDC1, BSN-DT, BSX, BTBD1, BTBD17, BTBD19, BTBD3, BTBD3-AS1, BTBD7, BTBD9, BTF3, BTF3L4, BTG1, BTG2, BTG2-DT, BTG3, BTG3-AS1, BTN2A2, BTN2A3P, BTN3A2, BTNL12P, BTRC, BUB1,
BUB1B, BUB3, BUD13, BUD13-DT, BUD23, BUD31, BX284668.6, BX322234.2, BX323046.1, BX539320.1, BZW1, BZW1-AS1, BZW2, C10orf88, C10orf95-AS1, C11orf24, C11orf52, C11orf68, C11orf71, C11orf91, C11orf96, C11orf98, C12orf42, C12orf57, C12orf60,
C13orf46, C14orf119, C14orf132, C15orf40, C15orf61, C16orf46, C16orf86, C16orf95, C16orf95-DT, C17orf100, C17orf114, C17orf58, C17orf67, C17orf75, C18orf32, C19orf12, C19orf25, C19orf38, C19orf48P, C19orf53, C19orf67, C19orf73, C19orf81, C1D, C1GALT1,
C1GALT1C1, C1orf141, C1orf159, C1orf174, C1orf198, C1orf21, C1orf21-DT, C1orf220, C1orf35, C1orf50, C1orf52, C1orf53, C1orf54, C1orf56, C1orf74, C1orf94, C1QBP, C1QL1P1, C1QTNF1, C1QTNF2, C1QTNF3, C1QTNF6, C1QTNF7, C1RL, C1RL-AS1,
C1S, C2, C20orf141, C20orf204, C21orf58, C21orf91, C22orf46P, C2CD2, C2CD2L, C2CD4B, C2CD5, C2orf15, C2orf42, C2orf68, C2orf76, C2orf92, C3, C3AR1, C3orf38, C3orf80, C3orf86P, C4orf33, C4orf36, C4orf46, C4orf51,
C5AR1, C5orf15, C5orf24, C5orf34, C5orf46, C5orf63, C6orf120, C6orf132, C6orf136, C6orf141, C6orf47, C6orf52, C6orf62, C6orf89, C7orf25, C8orf44, C8orf74, C8orf76, C8orf82, C8orf88, C9, C9orf163, C9orf40, C9orf43, C9orf78,
C9orf85, CA11, CA12, CA13, CA14, CA2, CA9, CAAP1, CAB39, CAB39L, CABCOCO1, CABIN1, CABLES1, CABLES2, CABP1, CACFD1, CACHD1, CACNA1A, CACNA1D, CACNA1G, CACNA1G-AS1, CACNA2D1, CACNB1, CACNB3, CACNB4,
CACNG2, CACNG7, CACUL1, CACYBP, CADM1-AS1, CADM2, CADM4, CADPS, CADPS2, CAGE1, CALB1, CALB2, CALCOCO2, CALCRL, CALD1, CALM1, CALM2, CALM3, CALR, CALU, CAMK1, CAMK1D, CAMK2B, CAMK2D, CAMK2G,
CAMK2N1, CAMK2N2, CAMKK1, CAMKMT, CAMLG, CAMSAP1, CAMSAP2, CAMTA1, CAMTA2, CAND1, CANX, CAP1, CAP1P2, CAP2, CAPG, CAPN1, CAPN1-AS1, CAPN12, CAPN14, CAPN15, CAPN2, CAPN7, CAPNS1, CAPRIN1, CAPRIN2,
CAPS2, CAPZA1, CAPZB, CARD10, CARD19, CARD6, CARHSP1, CARHSP1-DT, CARM1, CARMIL1, CARMIL2, CARNMT1, CARS2, CARTPT, CASC11, CASC2, CASC3, CASKIN2, CASP1, CASP10, CASP2, CASP3, CASP4, CASP4LP, CASP6,
CASP7, CASP8, CASP8AP2, CASP9, CAST, CASTOR1, CASTOR3P, CAT, CATSPER2P1, CATSPERD, CATSPERZ, CAV1, CAV2, CAV2-DT, CAVIN2, CBARP, CBFA2T2, CBFB, CBL, CBLB, CBLL1, CBLL1-AS1, CBLN3, CBR1, CBR3-AS1,
CBX1, CBX3, CBX3P2, CBX4, CBX5, CBX8, CC2D2A, CC2D2B, CCAR2, CCBE1, CCDC102A, CCDC102B, CCDC106, CCDC107, CCDC110, CCDC112, CCDC117, CCDC12, CCDC120, CCDC121, CCDC122, CCDC125, CCDC127, CCDC134, CCDC136,
CCDC137, CCDC138, CCDC14, CCDC141, CCDC142, CCDC148, CCDC150, CCDC154, CCDC157, CCDC159, CCDC162P, CCDC169, CCDC169-SOHLH2, CCDC170, CCDC171, CCDC178, CCDC18, CCDC183, CCDC183-AS1, CCDC186, CCDC187, CCDC190, CCDC191, CCDC24, CCDC28B,
CCDC3, CCDC32, CCDC33, CCDC34, CCDC38, CCDC39-AS1, CCDC40, CCDC42, CCDC43, CCDC47, CCDC50, CCDC51, CCDC57, CCDC59, CCDC6, CCDC62, CCDC63, CCDC66, CCDC69, CCDC71, CCDC77, CCDC78, CCDC8, CCDC80, CCDC82,
CCDC83, CCDC85C, CCDC86, CCDC88A, CCDC88B, CCDC9, CCDC90B, CCDC91, CCDC92, CCDC92B, CCDC97, CCDC9B, CCHCR1, CCK, CCL2, CCL3L3, CCM2, CCN1, CCN2, CCN3, CCN5, CCNB1IP1, CCNB2, CCNC, CCND1,
CCND3, CCNDBP1, CCNE1, CCNE2, CCNG1, CCNG2, CCNH, CCNI, CCNK, CCNL1, CCNL2, CCNO, CCNO-DT, CCNT1, CCNT2, CCNY, CCNYL1, CCPG1, CCR10, CCR3, CCS, CCSAP, CCSER2, CCT2, CCT3,
CCT4, CCT5, CCT6B, CCT7, CCZ1B, CCZ1P1, CD109-AS1, CD151, CD164, CD180, CD24, CD274, CD276, CD2BP2, CD320, CD37, CD40, CD44, CD47, CD55, CD58, CD6, CD63, CD63-AS1, CD68,
CD72, CD82, CD9, CD99, CD99P1, CDADC1, CDC123, CDC14A, CDC14B, CDC16, CDC20, CDC20-DT, CDC25B, CDC25C, CDC26, CDC27, CDC34, CDC37, CDC37L1, CDC40, CDC42, CDC42BPA, CDC42BPB, CDC42EP1, CDC42EP2,
CDC42EP3, CDC42EP4, CDC42EP5, CDC42SE1, CDC42SE2, CDC50A, CDC5L, CDC6, CDC7, CDC73, CDCA2, CDCA7, CDCA7L, CDCP2, CDH1, CDH10, CDH13-AS2, CDH2, CDH24, CDH3, CDH7, CDH8, CDHR2, CDHR3, CDIN1,
CDIP1, CDIPT, CDIPTOSP, CDK1, CDK10, CDK11A, CDK12, CDK13, CDK14, CDK15, CDK16, CDK17, CDK18, CDK19, CDK2AP1, CDK4, CDK5R2, CDK5RAP1, CDK5RAP2, CDK5RAP3, CDK6, CDK6-AS1, CDK7, CDK8, CDK9,
CDKAL1, CDKL1, CDKL3, CDKN1A, CDKN1B, CDKN2A, CDKN2AIP, CDKN2B, CDKN2B-AS1, CDKN2C, CDKN2D, CDNF, CDON, CDPF1, CDR2, CDR2-DT, CDR2L, CDRT15P3, CDRT4, CDS1, CDT1, CDV3, CDYL, CDYL-AS1, CEACAM16-AS1,
CEACAM19, CEBPA, CEBPA-DT, CEBPB, CEBPG, CEBPZ, CECR2, CECR3, CELF1, CELF6, CELSR1, CELSR2, CELSR3, CEMIP2, CEMP1, CENATAC, CENPA, CENPB, CENPBD1P, CENPC, CENPH, CENPK, CENPM, CENPN, CENPO,
CENPP, CENPS, CENPS-CORT, CENPT, CENPU, CENPX, CEP112, CEP120, CEP126, CEP131, CEP135, CEP164, CEP170, CEP170B, CEP19, CEP192, CEP192P1, CEP250, CEP290, CEP295, CEP41, CEP43, CEP55, CEP57, CEP57L1,
CEP63, CEP68, CEP70, CEP72, CEP76, CEP78, CEP83, CEP83-DT, CEP85, CEP95, CEPT1, CERCAM, CERS2, CERS4, CERS5, CERT1, CES2, CETN3, CETN3-AS1, CFAP119, CFAP126, CFAP184, CFAP20, CFAP206, CFAP20DC-AS1,
CFAP210, CFAP221, CFAP263, CFAP298, CFAP298-TCP10L, CFAP410, CFAP418, CFAP43, CFAP44, CFAP52, CFAP53P1, CFAP54, CFAP58, CFAP58-DT, CFAP61, CFAP68, CFAP69, CFAP73, CFAP74, CFAP92, CFAP96, CFDP1, CFH, CFI, CFL1,
CFL2, CFLAR, CFLAR-AS1, CGGBP1, CGRRF1, CH25H, CHAC1, CHAF1B, CHAMP1, CHCHD1, CHCHD2, CHCHD3, CHCHD4, CHCHD4P1, CHCHD5, CHCHD6, CHCHD7, CHCT1, CHD1, CHD1L, CHD2, CHD3, CHD7, CHD8, CHD9,
CHD9NB, CHDH, CHEK1, CHEK2, CHERP, CHFR, CHGA, CHGB, CHI3L2, CHIC2, CHID1, CHILL1, CHKA, CHLSN, CHML, CHMP1A, CHMP1B, CHMP2A, CHMP3, CHMP4A, CHMP4C, CHMP6, CHMP7, CHN1, CHN2,
CHP1, CHPF, CHPF2, CHPT1, CHRAC1, CHRNA1, CHRNA4, CHRNA9, CHRNB1, CHST10, CHST11, CHST13, CHST15, CHST3, CHST6, CHSY1, CHSY3, CHTF8, CHTOP, CHUK, CHURC1, CHURC1-FNTB, CIAO1, CIAO2B, CIAO3,
CIB1, CIB2, CIBAR1, CIBAR1-DT, CIC, CIDEB, CIDECP1, CILK1, CIMAP1B, CIMAP1C, CIMIP5, CIMIP6, CINP, CIP2A, CIPC, CIRBP, CIRBP-AS1, CIRSR, CISD2, CISH, CIT, CITED1, CITED2, CIZ1, CKAP2,
CKAP2-DT, CKAP2L, CKAP4, CKAP5, CKB, CKLF, CKLF-CMTM1, CKMT2-AS1, CKS1B, CKS2, CLASP1, CLASP2, CLASRP, CLCF1, CLCN2, CLCN3, CLCN5, CLCN6, CLCN7, CLCNKA, CLDN1, CLDN12, CLDN14-AS1, CLDN15, CLDN16,
CLDN6, CLDN7, CLDND1, CLDND2, CLEC16A, CLEC1A, CLEC2B, CLEC2D, CLEC4OP, CLGN, CLHC1, CLIC1, CLIC4, CLIC5, CLIP1, CLIP2, CLIP4, CLK1, CLK2, CLK3, CLK4, CLMB, CLMP, CLN3, CLN5,
CLN6, CLN8, CLN8-AS1, CLNS1A, CLOCK, CLPB, CLPP, CLPTM1, CLPTM1L, CLPX, CLSTN1, CLSTN3, CLTA, CLTB, CLTC, CLTCL1, CLU, CLUH, CLUL1, CLVS1, CLXN, CLYBL, CMAS, CMBL, CMC1,
CMC2, CMIP, CMKLR2, CMPK1, CMTM3, CMTM6, CMTM7, CMTM8, CMTR1, CMTR2, CNBD2, CNDP2, CNEP1R1, CNGA1, CNGA4, CNIH2, CNIH3, CNKSR1, CNKSR3, CNN1, CNN2, CNN3, CNNM2, CNNM3, CNNM4,
CNOT1, CNOT12, CNOT4, CNOT6, CNOT6L, CNOT7, CNOT8, CNOT9, CNP, CNPPD1, CNPY2, CNPY4, CNST, CNTD1, CNTN1, CNTN6, CNTNAP2, CNTNAP5, CNTNAP5-DT, CNTRL, CNTROB, COA1, COA3, COA4, COA5,
COA7, COA8, COASY, COBLL1, COCH, COG1, COG3, COG4, COG5, COG8, COIL, COL10A1, COL11A1, COL12A1, COL15A1, COL16A1, COL18A1, COL19A1, COL1A1, COL1A2, COL21A1, COL22A1, COL25A1, COL25A1-DT, COL26A1,
COL27A1, COL2A1, COL3A1, COL4A3, COL4A4, COL5A1, COL5A2, COL6A1, COL6A2, COL6A3, COL6A4P1, COL8A1, COL9A2, COL9A3, COLGALT1, COMMD1, COMMD10, COMMD2, COMMD3, COMMD4, COMMD5, COMMD6, COMMD7, COMT, COMTD1,
COP1, COPA, COPB1, COPB2, COPB2-DT, COPE, COPG1, COPS3, COPS4, COPS5, COPS6, COPS7A, COPS7B, COPS8-DT, COPS9, COPZ1, COPZ2, COQ10A, COQ10B, COQ2, COQ4, COQ5, COQ6, COQ7, COQ7-DT,
COQ8A, COQ8B, CORO1A, CORO1C, CORO2A, CORO7, COTL1, COX10, COX11, COX15, COX16, COX17, COX19, COX20, COX4I1, COX5A, COX5B, COX5BP2, COX6B2, COX6C, COX6CP5, COX6CP7, COX7A2, COX7A2L, COX7B
